Gene list: klf4
Organism: Homo sapiens
Source: Harmonizome dataset GeneRIF Biological Term Annotations
Set type: biological term
Association: gene-biological term associations from literature-supported statements describing functions of genes
Measurement: association by literature curation
Kruppel-like factor 4 (gut).  (NCBI Entrez Gene Database, 9314)

Genes (92):
ACTL6A AGTR1 AKT1 ASS1 ATOH1 BIRC5 BMI1 BMP4 CDH1 CDKN1A CDKN1C CDX2 CHGA CKAP4 CLDN5 CREBBP CTNNB1 DRD2 ESR1 GDF15 GHRL GPX3 HDAC1 HDAC2 HDAC3
HGF HOXD10 IGF1R IL10 IL1B INHBA IVL KAT2B KLF2 KLF4 KLF5 LIF LIN28B LIPF MAP2K5 MAPK7 MEIS2 MIR10A MIR143 MIR145 MIR152 MIR15A MIR25 MIR29A MIR34A
MIR449A MIR7-1 MMP2 MYC MYCN MYOCD NANOG NOTCH1 OCLN PBX1 PFKP PLAUR POU2F1 POU5F1 PPARG PRKCD PSG5 SCARB1 SERPINH1 SLC46A1 SLC5A6 SOX2 SOX9 SP1 SP3
SPARC SST STAT3 TCF7L2 TERT TGFB1 THY1 TJP1 TLR9 TP53 TP63 TRAF7 VDR VEGFA VHL ZEB2 ZNF750
